# lithium:proton antiporter activity

Organism: Canis lupus familiaris
Source: Gene Ontology annotations
Aspect: molecular function
Evidence codes: IEA electronic annotation

Enables the transfer of a solute or solutes from one side of a membrane to the other according to the reaction: Li+(in) + H+(out) = Li+(out) + H+(in).

Genes annotated directly (1):
- SLC9B2 (solute carrier family 9 member B2): enables, IEA

Identifier: GO:0010348
Synonyms: lithium:hydrogen antiporter activity
Parent terms: is a metal cation:proton antiporter activity
